# GOBP_NEGATIVE_REGULATION_OF_P38MAPK_CASCADE

Organism: Mus musculus
Source: MSigDB 2026.2.Mm, GO biological process

negative regulation of p38MAPK cascade

Members (9):
Cyld, Dlg1, Dsg3, Dusp1, Dusp10, Ezr, Hsph1, Ptpn22, Trem2

Exact source: GO:1903753
